# epithelial cell-cell adhesion (GO:0090136)

Organism: Homo sapiens
Source: miEAA, GO Annotations indirect mature

microRNAs (122):
hsa-let-7a-5p, hsa-let-7b-5p, hsa-let-7c-5p, hsa-let-7d-5p, hsa-let-7e-5p, hsa-let-7f-5p, hsa-let-7g-5p, hsa-let-7i-5p, hsa-miR-10b-5p, hsa-miR-124-3p, hsa-miR-125b-5p, hsa-miR-1273h-5p, hsa-miR-1277-5p, hsa-miR-1295a, hsa-miR-130b-5p, hsa-miR-1321, hsa-miR-149-3p, hsa-miR-155-5p, hsa-miR-15a-5p, hsa-miR-15b-5p, hsa-miR-16-5p, hsa-miR-1827, hsa-miR-186-5p, hsa-miR-18a-5p, hsa-miR-1909-3p,
hsa-miR-190a-3p, hsa-miR-195-5p, hsa-miR-196a-5p, hsa-miR-204-3p, hsa-miR-2114-5p, hsa-miR-222-3p, hsa-miR-223-5p, hsa-miR-24-3p, hsa-miR-26b-5p, hsa-miR-297, hsa-miR-30b-3p, hsa-miR-3178, hsa-miR-3192-5p, hsa-miR-320a-3p, hsa-miR-320b, hsa-miR-326, hsa-miR-330-5p, hsa-miR-335-5p, hsa-miR-34a-5p, hsa-miR-3613-3p, hsa-miR-3688-3p, hsa-miR-3689a-3p, hsa-miR-3689b-3p, hsa-miR-3689c, hsa-miR-383-3p,
hsa-miR-3924, hsa-miR-4258, hsa-miR-4270, hsa-miR-4284, hsa-miR-4314, hsa-miR-4441, hsa-miR-4458, hsa-miR-4500, hsa-miR-4528, hsa-miR-4646-5p, hsa-miR-4649-3p, hsa-miR-4667-3p, hsa-miR-4691-5p, hsa-miR-4693-3p, hsa-miR-4700-3p, hsa-miR-4722-5p, hsa-miR-4728-5p, hsa-miR-4739, hsa-miR-4756-5p, hsa-miR-4768-3p, hsa-miR-485-5p, hsa-miR-5011-5p, hsa-miR-510-5p, hsa-miR-511-3p, hsa-miR-514a-5p,
hsa-miR-5192, hsa-miR-5193, hsa-miR-544a, hsa-miR-5588-3p, hsa-miR-559, hsa-miR-567, hsa-miR-5690, hsa-miR-574-5p, hsa-miR-6132, hsa-miR-615-3p, hsa-miR-619-5p, hsa-miR-6499-5p, hsa-miR-6504-3p, hsa-miR-6505-5p, hsa-miR-6506-5p, hsa-miR-6511b-5p, hsa-miR-656-5p, hsa-miR-661, hsa-miR-665, hsa-miR-6722-3p, hsa-miR-6746-5p, hsa-miR-6754-5p, hsa-miR-6771-5p, hsa-miR-6779-5p, hsa-miR-6780a-5p,
hsa-miR-6785-5p, hsa-miR-6792-3p, hsa-miR-6799-5p, hsa-miR-6808-5p, hsa-miR-6811-5p, hsa-miR-6836-5p, hsa-miR-6865-3p, hsa-miR-6867-5p, hsa-miR-6883-5p, hsa-miR-6884-5p, hsa-miR-6893-5p, hsa-miR-7106-5p, hsa-miR-7108-3p, hsa-miR-7151-3p, hsa-miR-7160-5p, hsa-miR-7977, hsa-miR-8065, hsa-miR-8076, hsa-miR-9-5p, hsa-miR-940, hsa-miR-98-5p, hsa-miR-99b-5p
